# KLF15 (KLF transcription factor 15)

Organism: Homo sapiens
Source: ChEA3 tissue library, circulatory
Content: genes co-expressed with the factor in samples of this tissue

Co-expressed genes (300):
MYH7B, RBM20, SLC2A4, PAIP2B, LARP4P, RORC, HHATL, LRRC2, RP11-666A20.3, ITGA9, HMGN1P16, ASB10, RPL3L, DIPK1C, TPST2P1, TUBB4BP5, PLIN5, B4GALNT3, CAV3, OR6U2P, MAN1A2P1, CPT1B, LRRC14B, HMGCS2, TACC2,
LMOD2, DUSP26, TXLNB, MYOM2, KBTBD13, ASB11, PDZD2, TATDN2P3, PACRG, TNNI3, RBM24, TPO, C10orf62, DSCAML1, AC009313.2, HRC, CFAP61, PRSS45P, MYOM1, DHRS7C, TESC, RP11-693N9.1, CKM, FN3K, ART3,
RP11-93H12.3, FBXO40, MYH14, RPL7P3, RETREG1, RP1-206D15.5, TNNC1, CDIN1, SLC26A9, CKMT2, C14orf180, MTUS2, LRRN1, AASS, SORBS1, HIF3A, RP11-96A1.4, GULOP, RP11-83M16.4, RPL5P14, VXN, CACNB2, RP11-203L2.3, PRELID1P2, AKAP19,
KLHL38, RP11-618N24.1, TBX20, QRFPR, ADCY5, PER1, GPAT3, PRSS50, TMOD1, HFM1, RP11-748L13.2, GPR17, SMIM5, RP11-478B11.2, RP11-50O21.1, SPHKAP, OR6C64P, SLC19A2, TSPOAP1, ADHFE1, RP11-507J18.1, RP11-597M17.2, PIP5K1B, PNPLA7, RP11-141C7.2,
SLC25A4, NDRG2, CH17-472G23.4, CTB-50L17.14, KCNH2, PPARGC1B, MYOZ2, CRYM, ABRA, COX6A2, AF121897.4, PRODH, TCAP, RD3L, ASB18, WNK2, RP11-30P21.2, RPL21P47, SLC2A3P2, YBX2, DPF3, PTP4A3, OBSCN, MROH5, RP11-56H7.2,
PIK3R1, TNNI3K, ADPRHL1, MLIP, LARGE1, C10orf71, TRIM63, PPP1R9A, TNNT2, PKP2, RP11-648L3.1, NR4A1, SLC4A3, ALDH6A1, STOX2, MYL3, RNF207, PRSS42P, USP2, CCDC141, GNG7, CYP4A27P, KLHL24, SLC7A8, ARHGAP10,
RP11-1082L8.1, FABP3, LDHD, UBE2V1P7, LARP7P4, CTD-2183H9.7, LCN10, PPARGC1A, KIF1A, GFRA1, RP11-19P22.10, ADCY1, RP11-174O3.3, L3MBTL4, CSNK1A1P1, CTNNA3, RP1-302D9.5, SLC8A1, MYH7, TATDN2P1, PGAM2, CBX7, RP11-588F10.1, HAND1, RP4-597J3.1,
RP11-1081M5.3, ECM1P2, ACE2, HSPB3, GTF2IRD2, SPTB, MYZAP, ACOT11, ASB15, MYL2, GALNT17, UBAP1L, MYBPC3, CFL1P3, RP11-812D23.1, AKAP13, CYP2J2, SCN5A, ROPN1B, GKAP1, NR4A3, PFKFB2, HEATR4, PLCXD3, FILIP1,
PRSS44P, CTNND2, CASZ1, TRIM54, DUXAP5, RMND5A, HOGA1, ZC3H6, MEF2A, NANOGP4, CECR2, TRPM7, PRKAA2, FSD2, SRL, EPHX2, KLHL40, RP11-315D13.1, ACSS1, ZBTB16, SMPX, LPL, MCF2L, FAM151A, FXYD2,
LRRC39, ADSS1, SLC5A1, RP11-541H12.1, PRELP, GRIK3, NMRK2, SIK1, PRDM16, PARM1, CPEB4, DPY19L2, USP13, IRX6, RP11-415I12.2, MARK3, COQ8A, RP11-65E10.1, IRX4, FXYD1, PDE7A, SORBS2, VIPR2, ATP1A3, EGF,
MICAL3, KBTBD12, IP6K3, KLHL31, ACTN2, SLC27A6, GRID1, DMD, LGI4, KCNQ1, ARHGAP26, RP11-216M21.1, UNC45B, CBLB, RBFOX1, NCAM1, MPPED2, NMNAT3, MTND1P21, RP11-14I2.2, WI2-1896O14.1, GTF2IRD2B, SPDYE2, IRS2, MYO15B,
ST8SIA5, DES, CDK18, TMEM116, LRRC10, RP11-748L13.7, NDRG4, POPDC2, RP11-106M3.2, PDE3A, CERS6, PLCB4, SMYD2, PER3, RRAGD, RYR2, SDAD1P4, RNF103, NDUFB4P6, SLC25A27, ZNF91, RP4-533D7.3, FITM2, GPX3, BMPR1AP1
